# sulfur utilization

Organism: Saccharomyces cerevisiae S288C
Source: Gene Ontology annotations
Aspect: biological process
Evidence codes: IMP mutant phenotype

A series of processes that forms an integrated mechanism by which a cell or an organism detects the depletion of primary sulfur sources and then activates genes to scavenge the last traces of the primary sulfur source and to transport and metabolize alternate sulfur sources. The utilization process begins when the cell or organism detects sulfur levels, includes the activation of genes whose products detect, transport or metabolize sulfur-containing compounds, and ends when the sulfur is incorporated into the cell or organism's metabolism.

Genes annotated directly (1):
- HSU1 (cystathionine gamma-synthase): involved in, IMP PMID:36455053

Identifier: GO:0006791
Synonyms: sulphur utilization
Parent terms: is a response to nutrient levels
